Organism: Homo sapiens
Source: Harmonizome dataset WikiPathways Pathways 2014
Set type: pathway

Genes (62):
- ARHGAP35 (Rho GTPase activating protein 35)
- ARHGEF11 (Rho guanine nucleotide exchange factor 11)
- ARHGEF12 (Rho guanine nucleotide exchange factor 12)
- CD72 (CD72 molecule)
- CDK5 (cyclin dependent kinase 5)
- CDK5R1 (cyclin dependent kinase 5 regulatory subunit 1)
- CFL1 (cofilin 1)
- CRMP1 (collapsin response mediator protein 1)
- DPYSL2 (dihydropyrimidinase like 2)
- DPYSL3 (dihydropyrimidinase like 3)
- DPYSL4 (dihydropyrimidinase like 4)
- DPYSL5 (dihydropyrimidinase like 5)
- ERBB2 (erb-b2 receptor tyrosine kinase 2)
- FARP2 (FERM, ARH/RhoGEF and pleckstrin domain protein 2)
- FES (FES proto-oncogene, tyrosine kinase)
- FYN (FYN proto-oncogene, Src family tyrosine kinase)
- GSK3B (glycogen synthase kinase 3 beta)
- HSP90AA1 (heat shock protein 90 alpha family class A member 1)
- HSP90AB1 (heat shock protein 90 alpha family class B member 1)
- ITGA1 (integrin subunit alpha 1)
- ITGB1 (integrin subunit beta 1)
- LIMK1 (LIM domain kinase 1)
- MET (MET proto-oncogene, receptor tyrosine kinase)
- MYH10 (myosin heavy chain 10)
- MYH11 (myosin heavy chain 11)
- MYH14 (myosin heavy chain 14)
- MYH9 (myosin heavy chain 9)
- MYL12B (myosin light chain 12B)
- MYL6 (myosin light chain 6)
- MYL9 (myosin light chain 9)
- NRP1 (neuropilin 1)
- PAK1 (p21 (RAC1) activated kinase 1)
- PAK2 (p21 (RAC1) activated kinase 2)
- PIP5K1C (phosphatidylinositol-4-phosphate 5-kinase type 1 gamma)
- PLXNA1 (plexin A1)
- PLXNA2 (plexin A2)
- PLXNA3 (plexin A3)
- PLXNA4 (plexin A4)
- PLXNB1 (plexin B1)
- PLXNB3 (plexin B3)
- PLXNC1 (plexin C1)
- PLXND1 (plexin D1)
- PTPRC (protein tyrosine phosphatase receptor type C)
- RAC1 (Rac family small GTPase 1)
- RHOA (ras homolog family member A)
- RHOB (ras homolog family member B)
- RHOC (ras homolog family member C)
- RND1 (Rho family GTPase 1)
- ROCK1 (Rho associated coiled-coil containing protein kinase 1)
- ROCK2 (Rho associated coiled-coil containing protein kinase 2)
- RRAS (RAS related)
- SEMA3A (semaphorin 3A)
- SEMA3E (semaphorin 3E)
- SEMA4A (semaphorin 4A)
- SEMA4D (semaphorin 4D)
- SEMA5A (semaphorin 5A)
- SEMA6A (semaphorin 6A)
- SEMA6D (semaphorin 6D)
- SEMA7A (semaphorin 7A (JohnMiltonHagen blood group))
- TLN1 (talin 1)
- TREM2 (triggering receptor expressed on myeloid cells 2)
- TYROBP (transmembrane immune signaling adaptor TYROBP)

Gene list: Semaphorin interactions(Homo sapiens)
